Organism: Rattus norvegicus
Source: Gene Ontology annotations
Aspect: molecular function
Evidence codes: IEA electronic annotation; ISO sequence orthology

Genes annotated directly (1):
- Exo1: enables, IEA; ISO

GO term: double-stranded DNA 5'-3' DNA exonuclease activity
Catalysis of the sequential cleavage of mononucleotides from a free 5' terminus of a double-stranded DNA molecule.
Identifier: GO:0051908
Synonyms: double-stranded DNA 5'-3' exodeoxyribonuclease activity
Parent terms: is a double-stranded DNA exodeoxyribonuclease activity; is a 5'-3' DNA exonuclease activity
